Megakaryocytes in Placenta
Homo sapiens, Enrichr library Descartes Cell Types and Tissue 2021

Set type: marker genes of a cell type
Resource: https://descartes.brotmanbaty.org/bbi/human-gene-expression-during-development/

Genes (274):
INAFM2, LSMEM1, MFSD2B, GNAZ, FHOD1, C18ORF21, KDM7A-DT, MIGA2, WNT7B, ADCY8, LEFTY1, THBS1, DRC4, CDH20, TMPRSS9, ANO7, PTGIR, ZBTB34, FER1L6, ZNF668, INHBA-AS1, CNST, SEC14L5, RBM38, MLC1,
MBOAT2, RASA3, NQO1, LINC00504, ZNF346-IT1, ITGA2B, NEXN, TSNAXIP1, RNF215, EGF, RNU6-611P, PRELID2, PGBD1, LINC00667, GABRB1, B9D2, RIPOR3, RELCH, TRIM58, OR2W3, RNU6-130P, GRIN2A, TNIK, XIRP2, TUBA4A,
CAVIN2, P2RX1, TGFB1, PPBP, TSPAN32, PLEKHA8P1, LMO2, TBR1, ARMCX5, BIN2, MARCHF2, ZNF571, Y RNA, PROSER2, RHCE, FN3K, RNF216-IT1, EXOC3L2, DUSP19, HNRNPLL, RFXAP, METTL22, MKRN2, VPS11, DGKG,
MPIG6B, MED26, TNFSF4, CHEK1, DBN1, TNNI3K, RAB3C, BCL2L1, MCU, VEPH1, PA2G4P4, RFFL, ZNF346, RPS14P4, CA13, ZFPM1, ZMYND8, ANK1, INKA1, MAD2L1BP, TIGD1, CAPN10-DT, BANK1, ZAN, MIEF2,
RNU6-299P, KIF9, RNU4-1, KBTBD12, TMEM74, CGRRF1, RNU6-890P, FOXP1-IT1, MYT1L, CRACD, SAV1, LRRC8B, NT5M, HOMER2, FRMPD3, MYOM1, PRTFDC1, TUBA8, VCL, DNAJB2, ITGB3, DYNC1I1, MYO18B, ILK, GP6,
RBM46, CCDC13, NOL9, PKHD1L1, C20orf96, KCNT2, SNCA, LIMS1, MCTP1, H2AC6, EFHC2, STXBP5, HSD17B3, RHAG, C1QTNF3, NFE2, VSTM2L, MINDY1, DAAM1, ABCC4, CENPT, ACRBP, PDCD10, ANKRD33B, COL24A1,
RUFY1, LRRC14, ZBED4, CENPL, CASP6, MAX, RAB30-DT, TUBB1, PSTPIP2, RAP1B, ADAM20P1, WDR11-DT, TEX22, TMEM40, HTR2A, KIAA0513, CD226, MIR3687, PTGS1, MMRN1, DAPP1, FERMT3, TSPOAP1-AS1, DENND2C, TMEM91,
DNM1P47, LINC00856, NRGN, PRUNE1, RAB37, LINC00243, PEAR1, TBC1D20, INE1, ATP2C1, PF4, SAMD14, RAB27B, RBM44, SELP, OXSM, ELMO1-AS1, HEXIM2, F8, STON2, RNU7-41P, LINC00534, SEC31B, ARL17A, PRKCB,
RNU6-272P, PRKAR2B, XYLT2, RGS6, RN7SL452P, IPCEF1, ARHGAP36, DNM3, ZNF561-AS1, CBFA2T3, NLK, ACSBG1, OSBP2, TRIM39, PPP1R26, SIAE, ATP1A1-AS1, TBXAS1, E2F3-IT1, TSPAN33, LAMTOR5-AS1, GP1BA, HABP4, MAVS, EPHA10,
CDC14B, PKD1L1, PLA2G12A, ARMC3, CFAP77, TAL1, LINC00989, ZNF431, ANKRD40, ARHGAP6, ANGPT1, RHD, C20orf203, H2BC4, SPAG5-AS1, ACVR1C, ALOX12, DCLRE1A, ACTL6B, GATA1, XRCC2, NT5C3A, F2RL3, ACTR3B, NEXN-AS1,
RGS18, RNF24, C1QTNF12, SLC7A11, MYO3B, WDCP, EXOC3L4, TLN1, CPA6, EHD3, C11orf21, LGALSL, SAXO6, SLC8A3, BNIPL, MYLK-AS1, LRP12, PYCR2, CABYR, MOB3C, RN7SL801P, BIRC7, GAS2L1, KATNAL1
